Cell type: Excitatory neuron, Middle temporal gyrus
Species: Homo sapiens
Database: CellMarker 2.0
Cell Ontology: CL:0008030
Papers: Conserved cell types with divergent features in human versus mouse cortex. Nature 2019 (PMID 31435019)
Tissue: Middle temporal gyrus
Condition: normal

Marker genes (1):
- SLC17A7 (solute carrier family 17 member 7): experiment (PMID 31435019)
